# ZSCAN5B (zinc finger and SCAN domain containing 5B)

Organism: Homo sapiens
Source: ChEA3 tissue library, brain
Content: genes co-expressed with the factor in samples of this tissue

Co-expressed genes (300):
TPD52L3, AL050303.11, LL22NC03-123E1.5, SPATA31D3, LSM3P2, CTRB1, OR8C1P, RP11-667M19.5, GUSBP10, BNIP3P30, OR2A12, RP11-126O22.4, DPRXP2, RP5-1046G13.2, LUM, HMGN1P7, RP11-592H6.3, CTBP2P8, TRAV26-1, SAGE1, OLFM4, OR2L13, RP11-350D23.4, ATP4A, ZNF736P1Y,
MIPEPP2, MTND4P1, PSMB11, RP11-293G6__B.8, OFD1P5Y, RP11-22N12.2, CTB-161M19.1, RP11-8P13.1, UNC93B3, RP11-426K3.1, ZSCAN5C, AC011998.2, AC011513.3, BX842568.1, RPL7L1P4, RP11-2C24.5, RP11-49P4.7, F8A2, ATP6V1G1P6, MTND5P35, RP5-1100E15.4, IGFL1P1, NPM1P17, TEX55, RRN3P2,
CLK3P2, RP13-278H16.2, RPL23AP40, RP4-560B9.5, IGHV1OR15-6, C9, RP1-27C22.1, ZSCAN5DP, RP11-107E21.1, TRADD, DEFB122, RP11-382B18.6, RP11-195F19.29, GOLGA2P1, CRYGN, GPER1, CES5A, LY6D, DUX4L32, GC, TMEM171, HMGN2P23, CNOT7P2, MTCO3P27, LL0XNC01-116E7.4,
GOSR1, FBXO47, ACTN4P1, AC104532.2, RADX, GPR75, CAPZA1, NIFKP9, RP11-599B13.6, TVP23BP2, CLUHP6, REXO1L12P, KLK12, RP13-347D8.7, CDA, OR5B12, AC097463.1, IKBKGP1, ZNF823, ACADS, NDUFB4P2, RP11-241I20.1, RP11-1134I14.4, FDPSP3, GUCY2C,
PRKCQ, ACY3, CLDN5, MTCYBP3, AC114776.1, URAHP, CD8B2, AC074338.4, BORA, LRRTM1, LIME1, RP11-476I15.6, RP11-697N18.3, RP4-576H24.4, TMEM14EP, FAAH, BAG4, F12, AC019206.1, RP11-955H22.4, KLK6, AC008592.3, RP11-77K12.5, RND3, AC138647.1,
CRH, FMO4, GJA5, CMTM5, RP11-566K19.11, GFY, PITPNB, CTC-422A18.1, MIR1199, OVOL2, CIMIP2C, AC138028.1, FOXN1, EQTN, RP11-460N20.4, ACTG1P3, CYP27A1, TRDN, DRAM2, BOK, SLFN11, RP11-351O1.4, RP11-5P18.10, PI16, RPS7P2,
RP4-583P15.14, KRT13, RAMP3, NINJ2, DCDC2, ZNF431, CD52, RXRG, TMEM125, MTND6P18, SEMA3B, RP11-416A17.1, MATN3, UBE2G1, ATP5MC2P3, HSPA8P18, SNX29P1, AC002069.5, ALDH4A1, ZNF211, LKAAEAR1, MYH4, SNAPC5P1, ACTBP1, HEPN1,
HNRNPLP1, PPP1R3G, ZNF93, PRUNE1, IPO13, LRRC32, RPL39P40, OR7E125P, DEGS1, FCF1P2, FA2H, PPP1R14A, THUMPD1, USP17L6P, ADAT3, APOL5, SGO2, RP11-404K5.1, PYGM, RP3-467N11.2, AL513122.1, NAPSB, OR5BT1P, MOB1A, LINC02572,
RPSAP39, GSTP1P1, CCT7P1, RP11-38C17.1, RPL7AP4, RBP4, SLC6A2, HSD3B7, RP11-58C22.1, COX4I1P2, CCKBR, KRT18P35, KCNK4, RP11-182I10.2, SMIM22, AC018755.16, NTHL1, AC005077.5, NBPF7P, CRYGB, UBE3AP2, SSH3, RP11-313H3.1, COXFA4L2, RNH1,
MTND4P9, BMP5, ENAH, CXADRP3, SCUBE1, CLEC4GP1, ADIRF, LIPA, PFN1P4, HTATSF1P2, TM4SF4, RNASE1, DPP7, HAAO, ANAPC10P1, ZBTB43, MROH2B, FAM238A, SPRR3, SPATA22, RP11-504G3.4, RP11-863K10.4, RP5-1106H14.1, FAAHP1, DNM1P34,
ZDHHC1, RPS19P3, RP11-336N8.4, RAB38, ZFP57, BTBD16, OPLAH, LYVE1, ABCD1, MANBAL, AC145212.2, FAM24B, SPDYE14, ISX, RNF133, TGFBR3L, DEPDC1, ARHGAP11A, NPM1P39, MICOS13, ASPDH, MYBPHL, MUC2, AC128677.3, PPM1M,
CALHM4, LCOR, AC007325.2, PMP22, IFNWP19, HSPA7, FHL5, AC092106.2, RP11-626I20.1, VPS35P1, TUBB4AP1, USH1C, DBH, IPO11, RNF26, TTC14, ZNF165, CSNK1A1, CDC27P1, KIAA1755, AC008759.1, SLC25A1P5, ZNF516, AC067940.1, CA13
